# phosphoribosylamine-glycine ligase activity

Organism: Dictyostelium discoideum
Source: Gene Ontology annotations
Aspect: molecular function
Evidence codes: IBA biological aspect of ancestor; IEA electronic annotation; ISS sequence or structural similarity

Catalysis of the reaction: 5-phospho-D-ribosylamine + ATP + glycine = N(1)-(5-phospho-D-ribosyl)glycinamide + ADP + 2 H+ + phosphate.

Genes annotated directly (1):
- purD (phosphoribosylamine-glycine ligase): enables, IEA; ISS; IBA

Identifier: GO:0004637
Parent terms: is a ligase activity, forming carbon-nitrogen bonds
